nuclear pore (GO:0005643)
Mus musculus, miEAA, GO Annotations indirect mature

microRNAs (135):
mmu-miR-24-3p mmu-miR-713 mmu-miR-5114 mmu-miR-3084-3p mmu-miR-3075-5p mmu-miR-221-3p mmu-miR-410-3p mmu-miR-466f-3p mmu-miR-344e-3p mmu-miR-181a-5p mmu-miR-204-5p mmu-miR-1192 mmu-miR-124-3p mmu-miR-1961 mmu-miR-717 mmu-let-7e-5p mmu-miR-362-3p mmu-miR-128-3p mmu-miR-298-5p mmu-miR-495-3p mmu-miR-743b-5p mmu-miR-1958 mmu-miR-1195 mmu-miR-3097-3p mmu-miR-320-3p
mmu-miR-10b-5p mmu-miR-5127 mmu-miR-135b-5p mmu-miR-1929-5p mmu-miR-7a-5p mmu-let-7b-5p mmu-miR-1928 mmu-miR-5125 mmu-miR-3471 mmu-miR-301b-3p mmu-miR-590-3p mmu-miR-712-5p mmu-miR-882 mmu-miR-532-3p mmu-miR-17-5p mmu-miR-382-5p mmu-miR-3106-5p mmu-miR-26a-5p mmu-let-7i-5p mmu-miR-541-5p mmu-miR-27b-3p mmu-miR-465b-3p mmu-miR-335-3p mmu-miR-3069-5p mmu-miR-3473b
mmu-miR-465c-3p mmu-miR-15a-5p mmu-miR-329-3p mmu-miR-3475-3p mmu-miR-292a-5p mmu-miR-362-5p mmu-miR-467f mmu-miR-466q mmu-miR-690 mmu-miR-709 mmu-miR-9-5p mmu-miR-3087-3p mmu-let-7f-5p mmu-miR-434-3p mmu-miR-344d-3p mmu-miR-465a-3p mmu-miR-129-5p mmu-miR-125b-5p mmu-miR-466i-3p mmu-miR-5110 mmu-miR-335-5p mmu-miR-3473a mmu-miR-339-5p mmu-miR-876-5p mmu-miR-5135
mmu-miR-139-5p mmu-miR-665-3p mmu-miR-140-5p mmu-miR-1194 mmu-miR-5133 mmu-miR-27a-3p mmu-miR-222-3p mmu-miR-546 mmu-miR-3089-5p mmu-miR-1264-3p mmu-miR-1894-5p mmu-miR-3961 mmu-miR-340-5p mmu-miR-451a mmu-miR-290a-5p mmu-miR-674-5p mmu-let-7g-5p mmu-miR-343 mmu-miR-3470a mmu-miR-1964-5p mmu-miR-34b-5p mmu-miR-122-5p mmu-let-7d-5p mmu-miR-501-5p mmu-miR-5134-5p
mmu-miR-669c-3p mmu-miR-98-5p mmu-miR-374b-5p mmu-miR-208a-5p mmu-miR-10a-5p mmu-miR-741-3p mmu-miR-1896 mmu-miR-149-5p mmu-miR-3473c mmu-miR-3473d mmu-miR-369-3p mmu-miR-1946a mmu-miR-135a-5p mmu-miR-671-5p mmu-miR-804 mmu-miR-668-3p mmu-miR-582-5p mmu-miR-762 mmu-miR-876-3p mmu-miR-3110-5p mmu-let-7a-5p mmu-miR-3105-5p mmu-miR-363-5p mmu-miR-1199-5p mmu-miR-211-5p
mmu-miR-324-3p mmu-miR-511-3p mmu-let-7c-5p mmu-miR-150-5p mmu-miR-297a-5p mmu-miR-3082-5p mmu-miR-706 mmu-miR-7b-5p mmu-miR-185-5p mmu-miR-3065-5p
